# superoxide-generating nadph oxidase activity

Organism: Homo sapiens
Source: Harmonizome dataset GO Molecular Function Annotations 2015
Set type: molecular function

Catalysis of the reaction: NAD(P)H + O2 = NAD(P)H + O2-. (Gene Ontology, GO_0016175)

Genes (8):
- NOX5 (NADPH oxidase 5)
- CYBB (cytochrome b-245 beta chain)
- CYBA (cytochrome b-245 alpha chain)
- PAX2 (paired box 2)
- NOX3 (NADPH oxidase 3)
- NCF1 (neutrophil cytosolic factor 1)
- NOX1 (NADPH oxidase 1)
- NOX4 (NADPH oxidase 4)

Link: http://amigo.geneontology.org/amigo/term/GO:0016175
